# CERS6-AS1

Organism: Homo sapiens
Source: Enrichr library lncHUB lncRNA Co-Expression
Set type: genes whose expression correlates most with the named gene across public RNA-seq samples
Resource: https://amp.pharm.mssm.edu/lnchub/

Genes (100):
- RALGAPB (Ral GTPase activating protein non-catalytic subunit beta)
- CPNE3 (copine 3)
- LMX1B (LIM homeobox transcription factor 1 beta)
- PLEKHF2 (pleckstrin homology and FYVE domain containing 2)
- TSPAN13 (tetraspanin 13)
- HNRNPU (heterogeneous nuclear ribonucleoprotein U)
- ZBTB6 (zinc finger and BTB domain containing 6)
- CERS6 (ceramide synthase 6)
- SLC35D4 (solute carrier family 35 member D4)
- AP1AR (adaptor related protein complex 1 associated regulatory protein)
- PRRC1 (proline rich coiled-coil 1)
- DACH1 (dachshund family transcription factor 1)
- SPOPL (speckle type BTB/POZ protein like)
- TTC39A (tetratricopeptide repeat domain 39A)
- GLCE (glucuronic acid epimerase)
- CT62 (cancer/testis associated 62)
- CAPRIN1 (cell cycle associated protein 1)
- DCAF10 (DDB1 and CUL4 associated factor 10)
- PANK3 (pantothenate kinase 3)
- ANKEF1 (ankyrin repeat and EF-hand domain containing 1)
- KAT6B (lysine acetyltransferase 6B)
- PSMD5 (proteasome 26S subunit, non-ATPase 5)
- PRPF40A (pre-mRNA processing factor 40A)
- SEC23IP (SEC23 interacting protein)
- PRLR (prolactin receptor)
- PHF20 (PHD finger protein 20)
- AGR3 (anterior gradient 3, protein disulphide isomerase family member)
- MYB (MYB proto-oncogene, transcription factor)
- ADNP (activity dependent neuroprotector homeobox)
- PBX1 (PBX homeobox 1)
- WAPL (WAPL cohesin release factor)
- SLC25A24 (solute carrier family 25 member 24)
- GSTCD (glutathione S-transferase C-terminal domain containing)
- TMEM87B (transmembrane protein 87B)
- VIRMA (vir like m6A methyltransferase associated)
- RUNDC1 (RUN domain containing 1)
- SLC38A1 (solute carrier family 38 member 1)
- GSPT1 (G1 to S phase transition 1)
- AVL9 (AVL9 cell migration associated)
- PUM2 (pumilio RNA binding family member 2)
- CUL3 (cullin 3)
- CRNKL1 (crooked neck pre-mRNA splicing factor 1)
- RAD21 (RAD21 cohesin complex component)
- EEIG2 (EEIG family member 2)
- AAGAB (alpha and gamma adaptin binding protein)
- SLC12A2 (solute carrier family 12 member 2)
- RABEP1 (rabaptin, RAB GTPase binding effector protein 1)
- GALNT6 (polypeptide N-acetylgalactosaminyltransferase 6)
- UEVLD (UEV and lactate/malate dehyrogenase domains)
- RASEF (RAS and EF-hand domain containing)
- WASHC5 (WASH complex subunit 5)
- XBP1 (X-box binding protein 1)
- FAM120A (family with sequence similarity 120 member A)
- KCTD3 (potassium channel tetramerization domain containing 3)
- SIDT1 (SID1 transmembrane family member 1)
- GATA3 (GATA binding protein 3)
- ARFGEF1 (ARF guanine nucleotide exchange factor 1)
- TBC1D9 (TBC1 domain family member 9)
- BROX (BRO1 domain and CAAX motif containing)
- UBXN4 (UBX domain protein 4)
- ZNF552 (zinc finger protein 552)
- ARHGAP32 (Rho GTPase activating protein 32)
- ATP8B1 (ATPase phospholipid transporting 8B1)
- TPD52 (tumor protein D52)
- CNNM4 (cyclin and CBS domain divalent metal cation transport mediator 4)
- KIF16B (kinesin family member 16B)
- UBE2K (ubiquitin conjugating enzyme E2 K)
- MACIR (macrophage immunometabolism regulator)
- ESR1 (estrogen receptor 1)
- VAV3 (vav guanine nucleotide exchange factor 3)
- RALGPS2 (Ral GEF with PH domain and SH3 binding motif 2)
- CSNK1G3 (casein kinase 1 gamma 3)
- PDS5A (PDS5 cohesin associated factor A)
- CD46 (CD46 molecule)
- ZNF587 (zinc finger protein 587)
- KIF5B (kinesin family member 5B)
- GPD2 (glycerol-3-phosphate dehydrogenase 2)
- DCPH1 (damage control phosphatase 1)
- USP7 (ubiquitin specific peptidase 7)
- STT3B (STT3 oligosaccharyltransferase complex catalytic subunit B)
- SLC39A9 (solute carrier family 39 member 9)
- SPTY2D1 (SPT2 chromatin protein domain containing 1)
- ZBTB41 (zinc finger and BTB domain containing 41)
- FSIP1 (fibrous sheath interacting protein 1)
- FOXA1 (forkhead box A1)
- STRBP (spermatid perinuclear RNA binding protein)
- TRPS1 (transcriptional repressor GATA binding 1)
- HACD3 (3-hydroxyacyl-CoA dehydratase 3)
- MRTFB (myocardin related transcription factor B)
- USP37 (ubiquitin specific peptidase 37)
- PDIK1L (PDLIM1 interacting kinase 1 like)
- AFF3 (ALF transcription elongation factor 3)
- WWP1 (WW domain containing E3 ubiquitin protein ligase 1)
- ARFGEF2 (ARF guanine nucleotide exchange factor 2)
- SLC35A3 (solute carrier family 35 member A3)
- IRX5 (iroquois homeobox 5)
- LRBA (LPS responsive beige-like anchor protein)
- SP3 (Sp3 transcription factor)
- ZNF92 (zinc finger protein 92)
- AFTPH (aftiphilin)
